regulation of hydrogen peroxide metabolic process
Canis lupus familiaris, Gene Ontology annotations

Any process that modulates the frequency, rate or extent of the chemical reactions and pathways involving hydrogen peroxide.

Identifier: GO:0010310
Synonyms: regulation of hydrogen peroxide metabolism
Parent terms: is a regulation of reactive oxygen species metabolic process
Regulates: regulates hydrogen peroxide metabolic process
Child terms with annotated genes: negative regulation of hydrogen peroxide metabolic process (1); regulation of hydrogen peroxide biosynthetic process (1); regulation of hydrogen peroxide catabolic process (1)
Aspect: biological process
Evidence codes: IBA biological aspect of ancestor; IEA electronic annotation

Genes annotated directly (2):
- NOXA1 (NADPH oxidase activator 1): involved in, IBA; IEA
- PINK1 (PTEN induced kinase 1): involved in, IEA

Further genes annotated to more specific terms (3):
HDAC6, SNCA, ZNF205
